GO term: AMP transmembrane transporter activity
Species: Danio rerio
Database: Gene Ontology annotations
Description: Enables the transfer of AMP, adenosine monophosphate, from one side of a membrane to the other.
Identifier: GO:0080122
Synonyms: adenosine monophosphate transmembrane transporter activity
Parent terms: is a adenine nucleotide transmembrane transporter activity; is a purine ribonucleotide transmembrane transporter activity
Aspect: molecular function
Evidence codes: IBA biological aspect of ancestor; IDA direct assay; ISS sequence or structural similarity

Genes annotated directly (3):
- slc25a17 (solute carrier family 25 member 17): enables, IDA PMID:31187491; IBA
- slc25a17l (solute carrier family 25 member 17-like): enables, IDA PMID:31187491; IBA
- slc25a42 (solute carrier family 25 member 42): enables, ISS
